Relations of Homo sapiens DNAJB2 in MSigDB transcription factor motif sets, through Pathway Commons

DNAJB2 has its expression controlled by ATF6; CREB1; MEF2A; PAX4; SP1.